Organism: Mus musculus
Source: singleCellBase
Tissue: Eye

Markers, PMID 32196081 (6):
Cdh5, Cldn5, Flt1, Kdr, Pecam1, Vwf

Cell type: Endothelial cells, Eye
Papers: Single-cell profiling reveals an endothelium-mediated immunomodulatory pathway in the eye choroid
